# connexin complex (GO:0005922)

Organism: Homo sapiens
Source: miEAA, GO Annotations indirect mature

microRNAs (319):
hsa-miR-532-5p, hsa-miR-206, hsa-miR-636, hsa-miR-214-5p, hsa-miR-143-3p, hsa-miR-4708-5p, hsa-miR-4521, hsa-miR-181a-2-3p, hsa-miR-3065-3p, hsa-miR-4770, hsa-miR-6813-5p, hsa-miR-130a-3p, hsa-miR-1295a, hsa-miR-612, hsa-miR-382-3p, hsa-miR-3187-5p, hsa-miR-2681-5p, hsa-miR-4755-5p, hsa-miR-1262, hsa-miR-520d-5p, hsa-miR-6784-3p, hsa-miR-642a-5p, hsa-miR-6860, hsa-miR-1245b-5p, hsa-miR-505-3p,
hsa-miR-6776-5p, hsa-miR-4722-5p, hsa-miR-4668-5p, hsa-miR-1307-3p, hsa-miR-3692-3p, hsa-miR-1286, hsa-miR-670-5p, hsa-miR-130b-5p, hsa-miR-1306-5p, hsa-miR-5189-5p, hsa-miR-6721-5p, hsa-miR-26b-3p, hsa-miR-1285-3p, hsa-miR-4786-3p, hsa-miR-6894-3p, hsa-miR-6747-3p, hsa-miR-498-5p, hsa-miR-20a-5p, hsa-miR-138-2-3p, hsa-miR-346, hsa-miR-103a-2-5p, hsa-miR-548ah-3p, hsa-miR-34a-3p, hsa-miR-6499-3p, hsa-miR-4436b-3p,
hsa-miR-4632-5p, hsa-miR-186-5p, hsa-miR-6758-5p, hsa-miR-3613-3p, hsa-miR-6811-3p, hsa-miR-6778-3p, hsa-miR-580-5p, hsa-miR-4768-3p, hsa-miR-548ar-3p, hsa-miR-5001-3p, hsa-miR-6516-5p, hsa-miR-5187-3p, hsa-miR-193b-3p, hsa-miR-371a-5p, hsa-miR-372-5p, hsa-miR-1266-3p, hsa-miR-4266, hsa-miR-4639-3p, hsa-miR-5787, hsa-miR-6720-5p, hsa-miR-548ah-5p, hsa-miR-6791-3p, hsa-miR-6833-3p, hsa-miR-25-5p, hsa-miR-335-5p,
hsa-miR-4686, hsa-miR-411-5p, hsa-miR-605-5p, hsa-miR-4772-3p, hsa-miR-654-3p, hsa-miR-1273c, hsa-miR-3122, hsa-miR-548ae-3p, hsa-miR-221-3p, hsa-miR-524-5p, hsa-miR-6856-5p, hsa-miR-6811-5p, hsa-miR-7703, hsa-miR-548am-3p, hsa-miR-1267, hsa-miR-1289, hsa-miR-4287, hsa-miR-6881-3p, hsa-miR-5704, hsa-miR-887-5p, hsa-miR-5006-3p, hsa-miR-3065-5p, hsa-miR-6742-3p, hsa-miR-3184-3p, hsa-miR-630,
hsa-miR-6777-3p, hsa-miR-4430, hsa-miR-873-5p, hsa-miR-877-3p, hsa-miR-193b-5p, hsa-miR-1914-3p, hsa-miR-222-3p, hsa-miR-4511, hsa-miR-23b-5p, hsa-miR-6879-5p, hsa-miR-508-5p, hsa-miR-1304-3p, hsa-miR-1236-3p, hsa-miR-4732-3p, hsa-miR-651-3p, hsa-miR-4638-5p, hsa-miR-3142, hsa-miR-342-3p, hsa-miR-6513-5p, hsa-miR-6849-3p, hsa-miR-7153-3p, hsa-miR-212-5p, hsa-miR-7111-3p, hsa-miR-6852-5p, hsa-miR-124-3p,
hsa-miR-4722-3p, hsa-miR-6867-3p, hsa-miR-4319, hsa-miR-6837-5p, hsa-miR-5589-5p, hsa-miR-7110-3p, hsa-miR-377-5p, hsa-miR-421, hsa-miR-514b-5p, hsa-miR-101-5p, hsa-miR-6512-3p, hsa-miR-595, hsa-miR-593-3p, hsa-miR-6085, hsa-miR-1298-5p, hsa-miR-502-5p, hsa-miR-5194, hsa-miR-671-3p, hsa-miR-7-5p, hsa-miR-181a-5p, hsa-miR-6514-3p, hsa-miR-3913-5p, hsa-miR-5697, hsa-miR-889-5p, hsa-miR-5571-5p,
hsa-miR-6738-5p, hsa-miR-6780a-3p, hsa-miR-4779, hsa-miR-345-3p, hsa-miR-6836-3p, hsa-miR-7152-5p, hsa-miR-653-5p, hsa-miR-4480, hsa-miR-4685-3p, hsa-miR-766-3p, hsa-miR-5089-5p, hsa-miR-3198, hsa-miR-24-3p, hsa-miR-6514-5p, hsa-miR-629-3p, hsa-miR-6086, hsa-miR-6736-5p, hsa-miR-548as-3p, hsa-miR-4753-3p, hsa-miR-6829-3p, hsa-miR-181d-5p, hsa-miR-4469, hsa-miR-4755-3p, hsa-miR-4537, hsa-miR-4747-5p,
hsa-miR-381-3p, hsa-miR-548f-3p, hsa-miR-4279, hsa-miR-4695-5p, hsa-miR-6862-3p, hsa-miR-1323, hsa-miR-548aj-3p, hsa-miR-6088, hsa-miR-1-3p, hsa-miR-383-3p, hsa-miR-1976, hsa-miR-6823-5p, hsa-miR-4294, hsa-miR-181c-5p, hsa-miR-200a-3p, hsa-miR-6506-5p, hsa-miR-3137, hsa-miR-26b-5p, hsa-miR-562, hsa-miR-1228-3p, hsa-miR-3184-5p, hsa-miR-6832-5p, hsa-miR-8485, hsa-miR-510-3p, hsa-miR-548az-3p,
hsa-miR-615-5p, hsa-miR-7159-5p, hsa-miR-6867-5p, hsa-miR-5196-5p, hsa-miR-3714, hsa-miR-6891-5p, hsa-miR-6746-5p, hsa-miR-548x-3p, hsa-miR-6764-5p, hsa-miR-548a-3p, hsa-miR-6817-3p, hsa-miR-1247-3p, hsa-miR-3173-3p, hsa-miR-6892-3p, hsa-miR-4436b-5p, hsa-miR-552-3p, hsa-miR-3609, hsa-miR-6783-3p, hsa-miR-671-5p, hsa-miR-4680-3p, hsa-miR-7843-5p, hsa-miR-651-5p, hsa-miR-4763-5p, hsa-miR-23b-3p, hsa-miR-513c-5p,
hsa-miR-4768-5p, hsa-miR-1972, hsa-miR-7113-3p, hsa-miR-450a-1-3p, hsa-miR-2355-5p, hsa-miR-4283, hsa-miR-5009-3p, hsa-miR-658, hsa-miR-616-5p, hsa-miR-6842-3p, hsa-miR-4701-3p, hsa-miR-6735-5p, hsa-miR-6890-3p, hsa-miR-4713-5p, hsa-miR-455-3p, hsa-miR-8055, hsa-miR-6873-3p, hsa-miR-20b-3p, hsa-miR-1207-5p, hsa-miR-4284, hsa-miR-181b-5p, hsa-miR-6845-3p, hsa-miR-665, hsa-miR-218-5p, hsa-miR-3133,
hsa-miR-5582-3p, hsa-miR-6727-3p, hsa-miR-373-5p, hsa-miR-3182, hsa-miR-6741-3p, hsa-miR-548c-3p, hsa-miR-512-3p, hsa-miR-4796-3p, hsa-miR-4326, hsa-miR-1343-3p, hsa-miR-4272, hsa-miR-4762-5p, hsa-miR-4633-5p, hsa-miR-125b-5p, hsa-miR-548o-3p, hsa-miR-6814-5p, hsa-miR-1825, hsa-miR-4446-5p, hsa-miR-4524b-3p, hsa-miR-6511b-5p, hsa-miR-4534, hsa-miR-4309, hsa-miR-548e-3p, hsa-miR-6895-3p, hsa-miR-140-3p,
hsa-miR-23a-3p, hsa-miR-4763-3p, hsa-miR-23a-5p, hsa-miR-7977, hsa-miR-3910, hsa-miR-4685-5p, hsa-miR-506-3p, hsa-miR-4474-3p, hsa-miR-423-5p, hsa-miR-3691-3p, hsa-miR-1915-3p, hsa-miR-4427, hsa-miR-648, hsa-miR-2276-5p, hsa-miR-4293, hsa-miR-4505, hsa-miR-660-3p, hsa-miR-6732-5p, hsa-miR-371b-5p, hsa-miR-8082, hsa-miR-129-5p, hsa-miR-548aq-3p, hsa-miR-150-5p, hsa-miR-4262, hsa-miR-125a-5p,
hsa-miR-619-5p, hsa-miR-34b-3p, hsa-miR-548j-3p, hsa-miR-6888-5p, hsa-miR-4632-3p, hsa-miR-939-3p, hsa-miR-6802-3p, hsa-miR-4793-3p, hsa-miR-4714-3p, hsa-miR-149-5p, hsa-miR-5708, hsa-miR-3652, hsa-miR-6840-3p, hsa-miR-4738-3p, hsa-miR-132-3p, hsa-miR-6509-3p, hsa-miR-942-5p, hsa-miR-6760-5p, hsa-miR-4690-5p
